# IFT80

Organism: Homo sapiens
Source: Harmonizome dataset Pathway Commons Protein-Protein Interactions
Set type: interacting protein
Association: protein-protein associations from low-throughput or high-throughput protein-protein interaction data
Measurement: association by data aggregation

intraflagellar transport 80. The protein encoded by this gene is part of the intraflagellar transport complex B and is necessary for the function of motile and sensory cilia. Defects in this gene are a cause of asphyxiating thoracic dystrophy 2 (ATD2). Three transcript variants encoding two different isoforms have been found for this gene.[provided by RefSeq, Jun 2010] (NCBI Entrez Gene Database, 57560)

Genes (2):
- NRF1 (nuclear respiratory factor 1)
- PLXNA2 (plexin A2)

Link: http://www.ncbi.nlm.nih.gov/gene/57560
